GOBP_VERY_LONG_CHAIN_FATTY_ACID_METABOLIC_PROCESS
Homo sapiens, MSigDB 2026.2.Hs, GO biological process

very long-chain fatty acid metabolic process

Exact source: GO:0000038

Members (32):
ABCD1, ABCD2, ABCD3, ABCD4, ACAA1, ACOT1, ACOT2, ACOT4, ACOT6, ACOX1, ACOX2, ACSBG1, ACSL1, ACSL6, CYP4F12, CYP4F2, ELOVL1, ELOVL2, ELOVL3, ELOVL4, ELOVL5, ELOVL6, ELOVL7, HACD1, HACD2,
HACD3, HACD4, PEX2, SLC27A5, SLC27A6, TECR, TECRL
